GSK336313
Homo sapiens, Probes & Drugs

Targets (6):
- ACAD11 (acyl-CoA dehydrogenase family member 11): inhibitor; biochemical pActivity 5.85
- FECH (ferrochelatase): inhibitor; biochemical pActivity 5.65
- NQO1 (NAD(P)H quinone dehydrogenase 1): inhibitor; biochemical pActivity 5.91
- PLK1 (polo like kinase 1): inhibitor; biochemical pActivity 6.16; cellular pActivity 6.89
- PLK2 (polo like kinase 2): inhibitor
- STK10 (serine/threonine kinase 10): inhibitor; biochemical pActivity 5.71
